hydrolase activity, acting on glycosyl bonds
Homo sapiens, Harmonizome dataset GO Molecular Function Annotations 2015

Catalysis of the hydrolysis of any glycosyl bond. (Gene Ontology, GO_0016798)

Link: http://amigo.geneontology.org/amigo/term/GO:0016798
Set type: molecular function

Genes (119):
MAN2C1, AGL, SI, LYZL4, CCNO, GLB1L, NAGLU, CHID1, ADPRHL1, NEU4, SMUG1, MAN1A1, PGGHG, CD38, GBE1, CHIA, PARG, GLB1, OGG1, HYAL3, DNPH1, HYAL4, CEMIP, GANC, BST1,
GBA3, HPSE2, UNG, EDEM2, FUCA1, LYZL1, NEIL1, HYAL2, PHKA2, TREH, RPS3, KLB, NAGPA, NEU1, MAN2A2, HEXD, MAN1B1, AMY2A, PHKA1, GM2A, TDG, GBA2, MGAM, SMPD1, ART5,
MOGS, FUCA2, ACER1, MAN2B2, LYZL2, OTOG, GLB1L3, LCT, NEU3, LYG2, CHI3L1, APEX1, NEIL2, MACROD2, GLA, GUSB, SPACA3, HPSE, PCNA, NAGA, NTHL1, ADPRS, MYORG, GANAB, NEU2,
MAN2A1, MBD4, MANEA, LOC100653061, HYAL1, SMPDL3A, MUTYH, MACROD1, MPG, EDEM1, MAN2B1, KL, GBA1, AMY2B, CTBS, CD44, LYZL6, LYG1, SMPDL3B, PHKB, HEXB, IDUA, LYZ, ABHD10, LCTL,
MAN1C1, GNE, HEXA, OGA, OVGP1, ADPRH, MAN1A2, ACER2, NEIL3, GALC, CHIT1, MANBA, EDEM3, CHI3L2, GAA, GLB1L2, ACER3, SPAM1, ENGASE
